Organism: Caenorhabditis elegans
Source: Alliance of Genome Resources disease annotations
Evidence codes: IEA electronic annotation

Associated genes (1):
- nduf-6 (putative NADH dehydrogenase): implicated via orthology, IEA based on NDUFS6 (Hsa)

Disease: nuclear type mitochondrial complex I deficiency 9
A nuclear type mitochondrial complex I deficiency that has material basis in homozygous or compound heterozygous mutation in the NDUFS6 gene on chromosome 5p15.33.
Identifier: DOID:0112073
Synonyms: MC1DN9; NDUFS6-RELATED CONDITION
Parent terms: is a autosomal recessive disease; is a nuclear type mitochondrial complex I deficiency
